Organism: Drosophila melanogaster
Source: Gene Ontology annotations
Aspect: biological process
Evidence codes: IEA electronic annotation

Genes annotated directly (1):
- Ak3 (Adenylate kinase 3): involved in, IEA

Further genes annotated to more specific terms (4):
awd, nmdyn-D6, nmdyn-D7, ras

GO term: GTP metabolic process
The chemical reactions and pathways involving GTP, guanosine triphosphate.
Identifier: GO:0046039
Synonyms: GTP metabolism
Parent terms: is a nucleoside triphosphate metabolic process; is a purine ribonucleotide metabolic process; is a purine ribonucleoside triphosphate metabolic process
Child terms with annotated genes: GTP biosynthetic process (4)
